complement component 5 deficiency
Mus musculus, Alliance of Genome Resources disease annotations

A complement deficiency that is characterized by susceptibility to recurrent bacterial infections especially to infections of enveloped organisms, and has material basis in mutation in the complement component 5 (C5) gene on chromosome 9q33.2 that encodes the fifth component of complenent, a part of the innate immune system.

Identifier: DOID:8158
Synonyms: C5D; C5 deficiency; dysfunction of the fifth component of complement (C5); Leiner disease
Parent terms: is a complement deficiency
Evidence codes: IEA electronic annotation

Associated genes (2):
- AI182371 (expressed sequence AI182371): implicated via orthology, IEA based on C5 (Hsa)
- Hc (hemolytic complement): implicated via orthology, IEA based on C5 (Hsa)
